ferric-chelate reductase (NADPH) activity (GO:0052851)
Mus musculus, miEAA, GO Annotations indirect mature

microRNAs (21):
mmu-miR-1187 mmu-miR-1198-5p mmu-miR-1264-3p mmu-miR-15a-5p mmu-miR-1903 mmu-miR-207 mmu-miR-3094-5p mmu-miR-3108-5p mmu-miR-3472 mmu-miR-425-5p mmu-miR-466a-5p mmu-miR-466d-5p mmu-miR-466e-5p mmu-miR-466i-5p mmu-miR-466k mmu-miR-466l-5p mmu-miR-466p-5p mmu-miR-489-3p mmu-miR-511-3p mmu-miR-665-3p mmu-miR-692
